Organism: Homo sapiens
Source: TFLink, small-scale evidence

Targets (1):
- IL2 (interleukin 2): inferred by curator [TRRUST]; PMID 11694881, 29087512

Transcription factor: TOB1 (transducer of ERBB2, 1)
